Set: PMC8341662-pgen.1009686.s002.xlsx-down TUBL Vs GFP-Unnamed 7
Species: Homo sapiens
Database: Enrichr library Rummagene signatures
Study: PMC8341662
Set type: gene sets mined from supplementary tables of open-access papers
Resource: https://rummagene.com/

Labelled down (299):
ABCA12 ABCG1 ACER1 ACP7 ADAP2 ADGRL2 ADM2 AIF1L ALDH3B2 ALOX12B ALOXE3 ANKRD22 ANKRD35 APOB ARG1 ASPRV1 ATF3 ATG9B ATP10B AZGP1 BICDL2 BIRC3 BNIPL BPIFC BSPRY
CALB2 CALML5 CAMK1D CASZ1 CDSN CEBPA CERS3 CGN CHAC1 CKB CLDN1 CLDN4 CLDN7 CLIC3 CNFN CRABP2 CRCT1 CRYAB CST6 CYP1A1 CYP1B1 CYP4F22 CYSRT1 DDAH2 DEFB1
DGAT2 DHRS9 DLX2 DLX3 DLX5 DMKN DSC1 DSG1 DUOXA2 EEF1A2 EEIG1 EGR3 ELMOD1 ELOVL4 ENDOU EPB41L3 EPHA4 EPHB3 EPHB6 EPHX3 EPS8L1 ESYT3 EVPL FAM25A FAM25C
FAM25G FAM43A FLG2 FOXN1 FRMPD1 FRY GAB2 GAB4 GBA1 GCOM1 GDA GDPD3 GGT6 GJB6 GLTP GPAT3 GRHL1 GRHL3 GSDMA GUCY1A1 H1-2 H2AC18 H2AC19 H2AC20 H2AC25
H2BC11 H2BC5 H4C1 H4C11 H4C12 H4C13 H4C14 H4C15 H4C16 H4C2 H4C3 H4C4 H4C5 H4C6 H4C8 H4C9 HAL HMOX1 HOPX HPGD HRNR HSPB8 ID4 IGFL2 IGFL3
IGFL4 IL36G IL36RN IRX3 IVL JMJD7-PLA2G4B KLF4 KLK11 KLK5 KLK6 KLK7 KLK9 KPRP KRT1 KRT10 KRT23 KRT24 KRT33A KRT4 KRT77 KRT80 KRTDAP LCE1B LCE1C LCE1E
LCE1F LCE3A LCE3B LCE3C LCE3D LCE3E LGALSL LIPH LIPM LIPN LMO7 LY6G6C LYNX1 LYNX1-SLURP2 LYPD3 LYPD5 MAB21L4 MACC1 MAFB MAL2 MAML3 MAP2 MARCHF3 METRNL MUC15
MYO5B MYZAP NCCRP1 NCF2 NCOA7 NDRG2 NDRG4 NEBL NECTIN4 NFATC2 NKPD1 NLRP10 NOD2 NWD2 OASL OCLN OVOL1 PCDH1 PCSK6 PGLYRP3 PGLYRP4 PIM1 PKIB PLA2G3 PLA2G4B
PLA2G4D PLA2G4E PLA2G4F PLBD1 PLEKHA7 PLXDC2 PNPLA1 POF1B POLR2M PPL PPP1R15A PRDM1 PRR9 PRSS22 RAET1E RAET1G RAET1L RASEF RASGEF1B RDH12 RGS2 RHOV RNF222 RNF223 RNF225
RNF39 RORA RPTN RRAD S100A8 S100A9 SBSN SCEL SCNN1A SCNN1B SDCBP2 SDR9C7 SEMA4D SERPINB11 SERPINB3 SERPINB4 SGPP2 SIPA1L2 SLC15A1 SLC28A3 SLC5A1 SLC6A14 SLPI SLURP1 SLURP2
SMIM5 SMPD3 SORT1 SOWAHB SPINK5 SPINK6 SPNS2 SPRR1A SPRR1B SPRR2A SPRR2B SPRR2D SPRR2E SPRR2F SPRR2G SPRR3 SPRR5 SPTBN5 SPX STC2 STEAP4 SULT2B1 SVIP SYNM TGM1
TIPE3 TM7SF2 TMEM125 TMEM45A TMEM45B TMEM79 TMEM80 TMEM86A TMPRSS11E TMPRSS11F TMPRSS13 TTC39A ULBP1 ULBP2 ULBP3 UNC5B USP2 VASN VGLL1 VGLL3 VSIG10L WFDC5 XKRX ZNF750
